PCAT2
Homo sapiens, miEAA, NPInter mature

microRNAs (83):
hsa-miR-103a-2-5p, hsa-miR-106a-3p, hsa-miR-1251-5p, hsa-miR-127-5p, hsa-miR-129-5p, hsa-miR-1306-3p, hsa-miR-132-3p, hsa-miR-138-2-3p, hsa-miR-139-3p, hsa-miR-141-3p, hsa-miR-143-3p, hsa-miR-144-3p, hsa-miR-152-3p, hsa-miR-186-3p, hsa-miR-187-3p, hsa-miR-188-3p, hsa-miR-199a-5p, hsa-miR-199b-5p, hsa-miR-200a-5p, hsa-miR-204-3p, hsa-miR-211-3p, hsa-miR-212-5p, hsa-miR-218-1-3p, hsa-miR-219a-5p, hsa-miR-221-3p,
hsa-miR-224-5p, hsa-miR-28-3p, hsa-miR-299-3p, hsa-miR-29a-5p, hsa-miR-29b-2-5p, hsa-miR-300, hsa-miR-31-5p, hsa-miR-3167, hsa-miR-320b, hsa-miR-320c, hsa-miR-320d, hsa-miR-328-3p, hsa-miR-330-3p, hsa-miR-331-3p, hsa-miR-335-3p, hsa-miR-33a-3p, hsa-miR-33b-3p, hsa-miR-342-3p, hsa-miR-34a-3p, hsa-miR-362-5p, hsa-miR-3681-3p, hsa-miR-370-3p, hsa-miR-373-3p, hsa-miR-374a-3p, hsa-miR-374b-3p,
hsa-miR-376c-3p, hsa-miR-377-3p, hsa-miR-381-3p, hsa-miR-382-5p, hsa-miR-384, hsa-miR-409-5p, hsa-miR-410-3p, hsa-miR-4429, hsa-miR-4458, hsa-miR-449a, hsa-miR-449b-3p, hsa-miR-4644, hsa-miR-4782-5p, hsa-miR-485-3p, hsa-miR-488-3p, hsa-miR-490-3p, hsa-miR-491-3p, hsa-miR-493-5p, hsa-miR-495-3p, hsa-miR-500b-5p, hsa-miR-5195-3p, hsa-miR-520f-3p, hsa-miR-532-3p, hsa-miR-5590-3p, hsa-miR-5688,
hsa-miR-6835-3p, hsa-miR-6866-3p, hsa-miR-6884-5p, hsa-miR-6893-3p, hsa-miR-7-2-3p, hsa-miR-758-3p, hsa-miR-876-5p, hsa-miR-9-5p
